Organism: Danio rerio
Source: Gene Ontology annotations
Aspect: cellular component
Evidence codes: IBA biological aspect of ancestor; IEA electronic annotation; ISS sequence or structural similarity

Genes annotated directly (4):
- agk (acylglycerol kinase): part of, ISS; IBA
- timm10: part of, IBA
- timm10b: part of, ISS
- timm22: part of, IEA; IBA

GO term: TIM22 mitochondrial import inner membrane insertion complex
A multi-subunit complex embedded in the mitochondrial inner membrane that mediates the inner membrane insertion of multi-transmembrane spanning proteins that contain internal targeting elements. In yeast cells, TIM22 is a 300-kDa complex, consisting of four membrane integral subunits, Tim22, Tim54, Tim18 and Sdh3, and a peripheral chaperone complex consisting of the small TIM proteins, Tim9-Tim10-Tim12.
Identifier: GO:0042721
Synonyms: mitochondrial inner membrane protein insertion complex; Tim22 complex
Parent terms: is a inner mitochondrial membrane protein complex
